Gene set: PMC3240659__F3
Species: Homo sapiens
Database: Harmonizome dataset PFOCR Pathway Figure Associations 2024
Description: Repeated Small Perturbation Approach Reveals Transcriptomic Steady States (Pathway Figure Optical Character Recognition, )
Study: PMC3240659
Link: https://pfocr.wikipathways.org/figures/PMC3240659__F3.html
Set type: pathway
Association: protein-pathway associations extracted from figures in published literature
Measurement: association by literature curation

Genes (17):
CASP3, CDKN1A, CNN3, EMP1, GADD45A, ID2, MCM7, PMAIP1, PTGS2, SEMA3B, SLC38A1, SMAD7, TGFBR2, TP53, UGCG, XPO1, ZFP36L2
